# respiratory electron transport chain

Organism: Sus scrofa
Source: Gene Ontology annotations
Aspect: biological process
Evidence codes: IBA biological aspect of ancestor; IEA electronic annotation; ISS sequence or structural similarity

A process in which a series of electron carriers operate together to transfer electrons from donors such as NADH and FADH2 to any of several different terminal electron acceptors to generate a transmembrane electrochemical gradient.

Genes annotated directly (7):
- NDUFA5 (NADH:ubiquinone oxidoreductase subunit A5): involved in, IEA; IBA
- COX1 (cytochrome c oxidase subunit I): involved in, IBA
- A0A4X1UTD2: involved in, IEA; IBA
- PPARGC1A (PPARG coactivator 1 alpha): involved in, ISS
- NDUFS4 (NADH:ubiquinone oxidoreductase subunit S4): involved in, IBA
- A0A4X1VN62: involved in, IEA; IBA
- SDHB (succinate dehydrogenase complex iron sulfur subunit B): involved in, IBA

Genes annotated directly: involved in, IEA (9):
AIFM2, COX3, CYTB, ETFB, ETFDH, PINK1, SDHA, UQCRFS1, VPS54

Further genes annotated to more specific terms (72):
COX4I1, NDUFA8, SDHAF2, A0A8W4FK40, LOC100519295, A0A8W4F9M6, A0A287BND8, I3L7G3, NDUFV2, A0A8W4FGL8, UQCRQ, ND5, UQCRH, COX7A2L, A0A286ZVX2, A0A8W4FDZ8, A0A8W4FNT0, A0A8W4F6I5, COX6A2, NDUFA10, ND4, LOC100621347, SDHC, COX8C, ND3,
COX8B, NDUFA11, NDUFS6, A0A8W4FJH2, F1RHI4, LOC100522842, A0A286ZQJ2, ND1, I3LCB9, COX2, ND4L, COX7C, NDUFA7, UQCR11, NDUFV1, NDUFB9, CYC1, NDUFB6, COX6C, ND2, UQCR10, A0A287AX33, NDUFB2, A0A8W4FKW4, UQCC3,
SDHD, COX7B, COX6A1, UQCRB, A0A8W4F6P1, A0A8W4F7P5, CYCS, NDUFS3, ND6, NDUFV3, COX4I2, A0A8W4FNI8, NDUFS1, NDUFC2, A0A5G2RCF3, COX7A1, NDUFB8, A0A4X1TZ73, COX7B2, COX5A, COX8A, COX5B

Identifier: GO:0022904
Synonyms: electron transfer
Parent terms: is a electron transport chain; part of cellular respiration
Child terms with annotated genes: aerobic electron transport chain (72); ATP synthesis coupled electron transport (77)
